Organism: Caenorhabditis elegans
Source: Alliance of Genome Resources curated wild-type expression

Genes expressed here (52):
- aff-1 (Cell fusion protein aff-1): (Nematoda Life Stage, in situ reporter) PMID:17488621
- btbd-10 (BTB domain-containing protein): (Nematoda Life Stage, in situ reporter) PMID:11997343
- cdc-42 (Cell division control protein 42 homolog): (Nematoda Life Stage, in situ reporter) PMID:29608564
- ceh-14 (LIM/homeobox protein ceh-14): (Nematoda Life Stage, in situ reporter) PMID:11180807
- ceh-16 (Homeobox protein engrailed-like ceh-16): (Nematoda Life Stage, in situ reporter) PMID:15659483
- ceh-32 (Homeobox protein ceh-32): (Nematoda Life Stage, immunohistochemistry) PMID:11476572
- cki-1 (Cyclin-dependent kinase inhibitor 1): (Nematoda Life Stage, in situ reporter) PMID:17251264
- clh-1 (CBS domain-containing protein): (Nematoda Life Stage, in situ reporter) PMID:11078724
- cuc-1 (Copper transport protein ATOX1): (Nematoda Life Stage, in situ reporter) PMID:9862443
- cut-6 (Cuticlin-6): (Nematoda Life Stage, in situ reporter) PMID:12921736
- dgn-1 (Dystroglycan 1): (Nematoda Life Stage, in situ reporter) PMID:16611689
- dpy-7 (Cuticle collagen dpy-7): (Nematoda Life Stage, in situ reporter) PMID:9121480
- egl-17 (uncharacterized protein): (Nematoda Life Stage, in situ reporter) PMID:16207764
- elt-3 (Transcription factor elt-3): (Nematoda Life Stage, immunohistochemistry) PMID:10191044
- hpl-1 (Chromobox protein homolog hpl-1): (Nematoda Life Stage, in situ reporter) PMID:16905130
- let-7 (ncRNA): (Nematoda Life Stage, in situ reporter) PMID:18981266
- lin-29 (C2H2-type domain-containing protein;Zinc finger transcription factor lin-29): (Nematoda Life Stage, immunohistochemistry) PMID:8756296
- lin-4 (ncRNA): (Nematoda Life Stage, in situ reporter) PMID:18981266
- lon-3 (Cuticle collagen lon-3): (Nematoda Life Stage, in situ reporter) PMID:12019225
- ltd-1 (Lim and transglutaminase domain protein ltd-1): (Nematoda Life Stage, in situ reporter) PMID:12204272
- mec-8 (RRM domain-containing protein): (Nematoda Life Stage, immunohistochemistry) PMID:12397108
- mir-230 (ncRNA): (Nematoda Life Stage, in situ reporter) PMID:18981266
- mir-235 (ncRNA): (Nematoda Life Stage, in situ reporter) PMID:18981266
- mir-237 (ncRNA): (Nematoda Life Stage, in situ reporter) PMID:18981266
- mir-238 (ncRNA): (Nematoda Life Stage, in situ reporter) PMID:18981266
- mir-241 (ncRNA): (Nematoda Life Stage, in situ reporter) PMID:18981266
- mir-35 (ncRNA): (Nematoda Life Stage, in situ reporter) PMID:18981266
- mir-359 (ncRNA): (Nematoda Life Stage, in situ reporter) PMID:18981266
- mir-41 (ncRNA): (Nematoda Life Stage, in situ reporter) PMID:18981266
- mir-42 (ncRNA): (Nematoda Life Stage, in situ reporter) PMID:18981266
- mir-44 (ncRNA): (Nematoda Life Stage, in situ reporter) PMID:18981266
- mir-46 (ncRNA): (Nematoda Life Stage, in situ reporter) PMID:18981266
- mir-47 (ncRNA): (Nematoda Life Stage, in situ reporter) PMID:18981266
- mir-53 (ncRNA): (Nematoda Life Stage, in situ reporter) PMID:18981266
- mir-71 (ncRNA): (Nematoda Life Stage, in situ reporter) PMID:18981266
- mir-785 (ncRNA): (Nematoda Life Stage, in situ reporter) PMID:18981266
- mir-788 (ncRNA): (Nematoda Life Stage, in situ reporter) PMID:18981266
- mir-79 (ncRNA): (Nematoda Life Stage, in situ reporter) PMID:18981266
- mir-84 (ncRNA): (Nematoda Life Stage, in situ reporter) PMID:18981266
- mlt-10 (Molting protein mlt-10): (Nematoda Life Stage, in situ reporter) PMID:16122351; (Nematoda Life Stage, in situ reporter) PMID:20335506
- mlt-7 (Peroxidase mlt-7 light chain): (Nematoda Life Stage, in situ reporter) PMID:19406744
- mlt-8 (uncharacterized protein): (Nematoda Life Stage, in situ reporter) PMID:16122351
- nas-36 (Zinc metalloproteinase nas-36): (Nematoda Life Stage, in situ reporter) PMID:15255192
- nas-37 (Zinc metalloproteinase nas-37): (Nematoda Life Stage, in situ reporter) PMID:15539494; (Nematoda Life Stage, in situ reporter) PMID:15255192
- ndg-4 (Nose resistant-to-fluoxetine protein N-terminal domain-containing protein): (Nematoda Life Stage, in situ reporter) PMID:10488330
- nrf-6 (Nose resistant to fluoxetine protein 6): (Nematoda Life Stage, in situ reporter) PMID:10488330
- qua-1 (Protein qua-1): (Nematoda Life Stage, in situ reporter) PMID:16502424; (Nematoda Life Stage, in situ reporter) PMID:16122351
- rncs-1 (ncRNA): (Nematoda Life Stage, in situ reporter) PMID:18723671
- smf-3 (NRAMP-like transporter smf-3): (Nematoda Life Stage, in situ reporter) PMID:19924247
- sur-5 (Acetoacetyl-CoA synthetase): (Nematoda Life Stage, in situ reporter) PMID:9671465
- unc-130 (Forkhead box protein unc-130): (Nematoda Life Stage, immunohistochemistry) PMID:11018015
- vha-17 (V-type proton ATPase subunit e): (Nematoda Life Stage, immunohistochemistry) PMID:15866168

Structure: hyp5
Cylindrical hypodermal syncytium in head
Identifier: WBbt:0004685
Parent terms: is a hypodermal cell; is a syncytium; part of anterior hypodermis
